Organism: Homo sapiens
Source: Harmonizome dataset NURSA Protein-Protein Interactions
Set type: interacting protein
Association: protein-protein associations by co-occurrence of proteins in complexes recovered using IP-MS
Measurement: protein complex by immuno-precipitation followed by mass spectrometry

Genes (1):
TARBP1

Gene set: EIF4ENIF1
eukaryotic translation initiation factor 4E nuclear import factor 1. The protein encoded by this gene is a nucleocytoplasmic shuttle protein for the translation initiation factor eIF4E. This shuttle protein interacts with the importin alpha-beta complex to mediate nuclear import of eIF4E. It is predominantly cytoplasmic; its own nuclear import is regulated by a nuclear localization signal and nuclear export signals. Multiple transcript variants encoding different isoforms have been found for this gene. [provided by RefSeq, Aug 2009] (NCBI Entrez Gene Database, 56478)
Link: http://www.ncbi.nlm.nih.gov/gene/56478
